Gene list: residues
Species: Homo sapiens
Database: Harmonizome dataset GeneRIF Biological Term Annotations
Set type: biological term
Association: gene-biological term associations from literature-supported statements describing functions of genes
Measurement: association by literature curation

Genes (1480):
ABCA1, ABCB1, ABCC1, ABCD1, ABCE1, ABCG1, ABCG2, ABL1, ACAN, ACAT1, ACBD3, ACE, ACE2, ACKR1, ACTA1, ACTR2, ACTR3, ACVR1, ACYP2, ADA, ADAM19, ADAMTS1, ADAMTS13, ADAMTS5, ADAR,
ADARB1, ADCY7, ADCYAP1, ADCYAP1R1, ADGRV1, ADIPOQ, ADORA2A, ADORA3, ADPRS, ADRA1D, AFF1, AFG3L2, AGMO, AGO3, AGRP, AGT, AGTR1, AHCY, AHCYL1, AICDA, AKR1A1, AKR1B1, AKR1C3, ALB, ALDH1L1,
ALDH3A2, ALDOA, ALKBH1, ALKBH5, ALPL, AMD1, AMPD3, ANAPC7, ANGPTL4, ANK2, ANO7, ANP32B, ANPEP, ANXA6, AOC3, APBB1, APEX1, APH1A, APLNR, APLP1, APOA1, APOA5, APOB, APOBEC3B, APOBEC3F,
APOBEC3G, APOE, APOH, APP, APPL1, AQP2, AR, ARAF, ARF6, ARHGAP1, ARHGAP26, ARHGAP31, ARHGEF9, ARNT2, ARR3, ARRB1, ARRB2, ARSA, ARTN, ARX, AS3MT, ASAP3, ASIC1, ASL, ATAT1,
ATF6, ATG3, ATM, ATOX1, ATP1B1, ATP2A1, ATP5PB, ATP7A, ATP7B, ATR, ATRIP, ATXN3, AVPR2, AZU1, B2M, B3GAT1, B3GAT2, B4GALT1, BACE1, BAG6, BAK1, BANF1, BAX, BCAT2, BCHE,
BCL2, BCL2L1, BCL2L10, BCL2L2, BDKRB2, BEST1, BIRC5, BLM, BMP1, BPGM, BRAT1, BRCA1, BRCA2, BRD2, BRMS1, BRPF1, BRS3, BSG, BST2, BTBD1, BTBD2, BTN3A1, BTRC, C1GALT1, C1QA,
C1QB, C1QC, C1S, C5AR1, C5AR2, CA2, CA3, CABIN1, CACNA1C, CACNA1E, CACNA1H, CACNA1S, CALB1, CALCA, CALCRL, CALR, CAMP, CANX, CARTPT, CASP3, CASP6, CASP7, CASP8AP2, CASR, CAV1,
CBFB, CBR1, CBS, CBX5, CBY1, CCK, CCL15, CCL5, CCND1, CCND3, CCNE1, CCNT1, CCR2, CCR3, CCR5, CCR7, CCS, CD14, CD209, CD247, CD28, CD37, CD3D, CD3E, CD3G,
CD4, CD40, CD40LG, CD44, CD55, CD59, CD74, CD81, CD82, CD9, CDA, CDC25A, CDC34, CDC37, CDC42, CDC42SE1, CDC6, CDCA8, CDK2, CDK5R1, CDK5RAP2, CDKN1A, CDKN1B, CDKN2A, CDT1,
CEACAM1, CEACAM5, CENPA, CFB, CFH, CFHR1, CFTR, CGA, CGB3, CHAT, CHCHD4, CHD1, CHEK1, CHEK2, CHGA, CHI3L2, CHMP4A, CHMP4B, CHMP4C, CHRM1, CHRNA6, CHRNA7, CHRNB4, CHST1, CHST11,
CHST3, CHUK, CISD1, CIZ1, CKM, CLASP1, CLCN1, CLCN4, CLCN7, CLDN1, CLDN3, CLDN5, CLDN7, CLDN9, CLOCK, CNOT7, CNR1, CNR2, CNTF, COL1A1, COL1A2, COL3A1, COL4A5, COL5A1, COL9A3,
COLEC12, COMMD1, COP1, COPG1, COPS6, COPZ2, COTL1, CPB2, CPOX, CPS1, CPSF2, CPSF3, CPSF6, CR1, CR2, CRCP, CREB3L4, CREBBP, CREG1, CRP, CRYAA, CRYAB, CRYBA1, CRYGD, CRYGS,
CSF1R, CSF2, CSF2RB, CSF3, CSF3R, CSK, CSNK1A1, CSNK2A1, CSNK2B, CST3, CTDP1, CTNNB1, CTNNBL1, CTSE, CTSK, CTSL, CTTN, CUL7, CUL9, CUTC, CX3CR1, CXCL10, CXCL11, CXCL12, CXCL16,
CXCL8, CXCR2, CXCR4, CYB5A, CYBA, CYBB, CYP11B1, CYP17A1, CYP19A1, CYP1B1, CYP27A1, CYP2B6, CYP2C19, CYP2C8, CYP2C9, CYP2D6, CYP2E1, CYP2J2, CYP3A4, CYS1, DAB1, DAG1, DAOA, DAXX, DAZAP2,
DCD, DCK, DCX, DDC, DDR1, DDX39B, DDX3X, DECR1, DEFA5, DEFB103A, DEFB103B, DES, DGCR8, DHDH, DHFR, DHX9, DLC1, DLG2, DMD, DNAJA3, DNPEP, DOK6, DPP10, DPP4, DPP8,
DPP9, DPYSL5, DRD2, DRD3, DSCAM, DST, DUSP11, DUSP19, DUSP23, DUSP26, DVL3, DYNLT1, DYNLT3, DYSF, ECE1, EDNRB, EED, EEF1A1, EEF1E1, EEF2K, EFNA1, EFNB2, EFNB3, EGF, EGFR,
EGLN1, EHD1, EIF2AK2, EIF2B2, EIF2S1, EIF4G1, EIF4G2, EIF5A, ELAVL1, ELK1, ELN, EMD, EMSY, ENG, ENTPD3, ENTPD6, EP300, EPB41, EPB41L3, EPHA3, EPO, EPOR, ERAP1, ERBB2, ERBB4,
ERCC1, ERCC3, ERG, ERH, ERLEC1, ESD, ESR1, ESRRG, ETF1, ETFBKMT, ETS1, ETV1, ETV6, EXT1, EYS, EZH2, F10, F11, F11R, F2, F2RL1, F3, F5, F7, F8,
F8A1, F9, FANCM, FAS, FASLG, FBN1, FBP2, FCER1A, FCGR2B, FCGRT, FCN1, FDFT1, FECH, FEN1, FES, FFAR1, FFAR2, FFAR3, FGA, FGB, FGF1, FGF2, FGFR2, FGG, FGR,
FH, FHOD1, FKBP1A, FLT1, FLT3, FLT4, FMOD, FMR1, FN3K, FOLH1, FOS, FOXE3, FOXL2, FOXO1, FOXO3, FPGS, FPGT, FSHR, FTL, FURIN, FUT3, FUT4, FXYD1, FYN, FZD5,
G0S2, G6PC3, G6PD, GAB1, GAB2, GABARAPL2, GABBR1, GABRA1, GABRB1, GABRB2, GABRB3, GABRR1, GALC, GALNT1, GAPDHS, GART, GAST, GATA3, GBP1, GC, GCGR, GDF15, GEMIN2, GFPT1, GFUS,
GGCX, GH1, GHRL, GHSR, GJA1, GJB2, GJB6, GLA, GLP1R, GLRA1, GLRX, GLRX2, GNAS, GNE, GOLGA3, GP1BA, GPC1, GPI, GPLD1, GPR15, GPR17, GPRASP1, GPX4, GRB7, GRIK2,
GRIN1, GRIN2B, GRK2, GRK6, GRM1, GRM2, GRM4, GSK3B, GSN, GSS, GSTA3, GSTM1, GSTM2, GSTP1, GSTT1, GSTZ1, GTF2B, GTF2E2, GTF2F1, GTF2F2, GTF2H1, GUCA2A, GYPA, GYPC, GZMA,
GZMH, H1-1, H2AC20, H2AX, H3-3A, H3-3B, H4C14, HAMP, HAO1, HBA1, HBB, HBEGF, HCAR1, HCAR2, HCCS, HDAC1, HDAC2, HDAC8, HDAC9, HEXA, HEXIM1, HFE, HGS, HHAT, HIF1A,
HIF1AN, HJV, HLA-A, HLA-B, HLA-DMA, HLA-DPB1, HLA-DQA1, HLA-DQB1, HLA-DRA, HLA-DRB1, HM13, HMGB1, HMGB2, HMGCR, HMGN1, HMGN2, HMOX2, HNF4A, HNRNPF, HNRNPK, HOXD13, HPGD, HPRT1, HPSE, HRAS,
HS2ST1, HS6ST1, HS6ST2, HSD3B1, HSP90AA1, HSPA1A, HSPA8, HSPB1, HSPB8, HSPD1, HTN3, HTR2A, HTR3A, HTRA1, HTT, HYAL4, IAPP, ICAM1, ICOSLG, IDE, IDH1, IDO1, IFNA1, IFNA8, IFNAR1,
IFNAR2, IFNL1, IFNLR1, IFT20, IGF1, IGF2, IGF2R, IGFBP2, IGFBP3, IGFBP5, IGFBP6, IGLL1, IKBKB, IKBKG, IL13, IL15, IL15RA, IL17A, IL18, IL18R1, IL1B, IL2RA, IL2RB, IL3, IL5RA,
INF2, INHA, INPP4B, INPPL1, INS, INSIG1, INSIG2, INSL3, INSR, IRAK1, IRF7, ISG20, ITCH, ITGA2B, ITGA5, ITGA6, ITGA7, ITGAM, ITGB1, ITGB2, ITGB3, ITK, ITPA, ITPKA, ITPR1,
IVL, JAK1, JAK2, JDP2, JMJD6, JUN, KARS1, KAT2A, KAT2B, KAT6B, KCNA1, KCNA2, KCNA4, KCNA5, KCNAB1, KCNB1, KCNE2, KCNE3, KCNH1, KCNH2, KCNJ1, KCNJ11, KCNJ2, KCNJ8, KCNK2,
KCNMA1, KCNN3, KCNQ1, KCNQ2, KCTD11, KDM1A, KDM4A, KDM4C, KDM5B, KDR, KIF22, KIF5B, KIF7, KIR2DS3, KIR2DS5, KIT, KLC1, KLF1, KLHL12, KLK14, KMT2A, KPNA1, KPNA6, KPNA7, KRAS,
KRT8, L3MBTL1, LALBA, LAMA1, LAMA3, LAMB3, LAMC2, LARS1, LAT, LBP, LCAT, LCK, LCN1, LCTL, LDLR, LEPR, LGALS1, LGALS3, LGALSL, LHCGR, LIG1, LIG4, LILRA2, LIPC, LIPE,
LIPF, LMAN1, LMNA, LPAR2, LPAR5, LPL, LRAT, LRP1, LRPAP1, LRRK2, LRSAM1, LSP1, LTC4S, LTF, LY9, LY96, LYN, MAD1L1, MAD2L2, MAOA, MAOB, MAP1LC3A, MAP2, MAP2K6, MAP3K14,
MAP3K5, MAPK1, MAPK14, MAPK3, MAPK6, MAPKAPK2, MAPKAPK3, MAPT, MARK2, MARS1, MASP2, MBP, MC2R, MC3R, MC4R, MCL1, MDC1, MDM2, ME1, MET, METTL21A, MFGE8, MICA, MLH1, MLH3,
MLKL, MMAB, MMP12, MMP13, MMP2, MMP7, MORF4L1, MOV10, MPG, MPHOSPH8, MPI, MPO, MR1, MRFAP1, MRM1, MRM2, MRM3, MSH2, MSH3, MT-ATP6, MT-CO1, MT-CYB, MT3, MTNR1B, MYB,
MYC, MYD88, MYH10, MYH7, MYO5C, MYOC, MZB1, NAGPA, NANOG, NASP, NAT1, NCF1C, NCF2, NCOA2, NCR1, NCS1, NDC80, NDEL1, NDRG2, NECTIN1, NECTIN4, NEDD4L, NEDD8, NEFH, NEIL1,
NEK11, NEU1, NEU3, NEUROD6, NFKB1, NGB, NHERF1, NHERF2, NKX3-1, NLN, NOD1, NOD2, NOL3, NOLC1, NOS1, NOS2, NOS3, NOTCH3, NOX1, NOX5, NPC1L1, NPM1, NPS, NPSR1, NR0B2,
NR1H2, NR1I2, NR3C2, NSD1, NSF, NTHL1, NUCKS1, NUCLEOLIN, NUDT1, NUF2, NUMB, NUP62, NUP85, NUP98, OAS1, OAZ1, OCLN, ODC1, OGA, OGG1, OLR1, OPRD1, OPRK1, OR1A1, OR1A2,
ORAI1, OS9, OSM, P2RX1, P2RX2, P2RX3, P2RX4, P2RX7, P2RY1, P2RY11, P2RY12, PABPC1, PABPN1, PADI2, PADI4, PAEP, PAF1, PAH, PAK2, PANX1, PAPOLG, PARK7, PARN, PARP1, PAX3,
PCSK9, PDCD5, PDCD6IP, PDE4B, PDE5A, PDE6A, PDE6B, PDE6C, PDE7A, PDGFD, PDGFRA, PDGFRB, PDHA1, PDIA2, PDIA3, PDK3, PEX19, PEX3, PF4, PHLPP1, PHLPP2, PHOX2B, PHPT1, PHYHD1, PI4K2B,
PIAS1, PIK3CG, PILRA, PILRB, PIN1, PINK1, PIP5K1C, PITX2, PKD1, PKLR, PKM, PKN2, PKP4, PLA2G2A, PLA2G3, PLA2G4A, PLAA, PLAU, PLAUR, PLCB3, PLCG2, PLD2, PLG, PLN, PMVK,
PNPLA2, POLB, POLM, POLR2A, POLR2E, PON1, POR, PORCN, PPA1, PPARA, PPARD, PPARGC1B, PPIA, PPIB, PPM1A, PPM1D, PPOX, PPP1R2, PPP2CA, PPP2R1B, PPP2R2A, PPP3R2, PPT1, PRDX2, PRDX3,
PRG3, PRKACA, PRKAR1A, PRKCA, PRKCB, PRKCD, PRKCE, PRKCI, PRKCZ, PRKD1, PRKG1, PRKN, PRKRA, PRL, PRLR, PRMT1, PRMT6, PRMT7, PRNP, PROC, PROM1, PROS1, PROZ, PRSS8, PSEN1,
PSIP1, PSMA1, PSMD10, PTEN, PTGER4, PTGES, PTGIR, PTGIS, PTH, PTH1R, PTHLH, PTK2, PTK2B, PTK6, PTMA, PTP4A1, PTPA, PTPN1, PTPN11, PTPN13, PTPN2, PTPN23, PTPN7, PTPRF, PTPRN,
PUS1, PVR, PXN, PYCARD, PYGO1, QDPR, RAB1A, RAB32, RAB38, RAB5A, RACGAP1, RAD18, RAD51, RAD51B, RAD51C, RAD52, RAD9A, RALB, RAMP1, RAMP2, RAMP3, RANBP2, RAP2A, RARA, RASGEF1A,
RCAN1, RCE1, RCHY1, REN, REST, RET, REV3L, RGN, RGS14, RHBDL2, RHEB, RHEBL1, RHO, RHOA, RIGI, RIN1, RIPK2, RLN2, RLN3, RNASE1, RNASE2, RNASE3, RNASEH1, RNF126, RNF168,
RNF2, RNGTT, ROCK1, ROCK2, ROS1, RP2, RPE65, RPL11, RPS6KA1, RPS6KB1, RPSA, RTN1, RTN4, RTN4R, RUNX1, RUNX2, RXFP1, RXFP2, RXFP3, RYBP, RYR1, RYR2, S100A11, S100A4, S100A8,
S100B, S1PR3, SAA1, SAE1, SAMHD1, SAR1A, SATB1, SCARB1, SCARB2, SCGB1A1, SCML2, SCN4A, SCN5A, SCNN1A, SCNN1B, SCNN1G, SECISBP2, SEL1L, SELL, SELPLG, SERPINA1, SERPINA10, SERPINA6, SERPINC1, SERPIND1,
SERPINE1, SERPINF2, SERPING1, SET, SETD7, SFN, SFTPC, SFTPD, SGK1, SGTA, SH2B2, SHH, SIL1, SIM1, SIM2, SIN3A, SIRT1, SIRT3, SKI, SLA, SLAMF1, SLBP, SLC10A1, SLC10A2, SLC11A2,
SLC12A2, SLC12A5, SLC13A2, SLC16A2, SLC17A5, SLC19A1, SLC20A1, SLC20A2, SLC22A5, SLC22A6, SLC24A2, SLC25A20, SLC25A32, SLC26A3, SLC26A5, SLC28A2, SLC28A3, SLC29A1, SLC29A2, SLC2A1, SLC2A11, SLC31A1, SLC35C1, SLC3A2, SLC40A1,
SLC44A2, SLC4A1, SLC4A4, SLC51A, SLC51B, SLC52A3, SLC5A1, SLC5A5, SLC5A6, SLC6A2, SLC6A3, SLC6A4, SLC6A8, SLC7A2, SLC8A1, SLC9A1, SLC9A7, SLC9B2, SLCO1B1, SLCO1B3, SLCO2B1, SMAD3, SMAD4, SMARCB1, SMG6,
SMN1, SMN2, SNAP25, SNCA, SNCB, SNCG, SNRPD3, SNW1, SOAT1, SOAT2, SOCS2, SOCS4, SOCS5, SOD1, SOD2, SORT1, SOS1, SP1, SPAST, SPHK2, SPIN1, SPP1, SPRY2, SPTA1, SRC,
SRP14, SRP68, SRP9, SRR, SSBP3, SSTR5, SSU72, ST3GAL4, ST6GAL1, ST8SIA1, STAT1, STAT3, STAT5A, STIM1, STIP1, STK3, STOM, STT3A, STUB1, SULT1A1, SUMO1, SUN2, SUOX, SV2A, SYK,
SYMPK, SYNE1, SYNE2, SYT1, TAB1, TACR1, TACR2, TALDO1, TAOK1, TAOK2, TAP1, TAPBP, TARDBP, TAS1R3, TBCC, TBX5, TCERG1, TCF3, TCIRG1, TDG, TEC, TERC, TERT, TF, TFF1,
TFPI, TFRC, TGFB1, TGFBR2, TGFBR3, TGM2, TGS1, THBD, THOP1, THRB, THYN1, TIA1, TIAL1, TIMM10, TIMM9, TIMP3, TJP1, TKTL1, TLR1, TLR2, TLR3, TLR4, TLR6, TLR9, TMOD1,
TMPRSS11E, TNF, TNFAIP6, TNFRSF11B, TNFRSF12A, TNFRSF18, TNFRSF1A, TNFRSF4, TNFSF12, TNFSF13B, TNKS, TNKS2, TNNI3, TNNT2, TNPO3, TNS1, TOB1, TOLLIP, TOP1, TOP2A, TOPBP1, TP53, TP53BP1, TP53INP2, TP63,
TP73, TPH2, TPM1, TPMT, TPO, TPP1, TPSAB1, TPT1, TRABD2A, TRDMT1, TREX1, TRH, TRIM22, TRIM5, TRNT1, TRPA1, TRPC4, TRPC6, TRPM2, TRPM5, TRPM6, TRPM7, TRPM8, TRPV1, TSC1,
TSG101, TSHR, TSN, TTN, TTPA, TTR, TUBB1, TUBB3, TXN, TXNDC5, TXNRD1, TYMS, UBA2, UBA3, UBA5, UBE2B, UBE2D1, UBE2I, UBE2L3, UBE2N, UBE2V2, UBQLN1, UBR3, UCMA, UCP2,
UFC1, UFM1, UGDH, UGT1A1, UGT1A10, UNC119, UNC13A, UNC13B, UNC13D, UNG, UROS, USB1, USP16, USP7, UST, VAMP2, VAMP7, VAPB, VASP, VAV1, VCAM1, VCL, VDAC1, VDAC2, VDR,
VEGFA, VEGFC, VHL, VIL1, VIM, VIPR1, VKORC1, VPS16, VSNL1, VWF, WASF2, WFDC12, WIF1, WRN, WRNIP1, XDH, XIAP, XPA, XPC, XPO1, XRCC1, YWHAG, YWHAQ, ZAP70, ZDHHC5,
ZDHHC6, ZDHHC8, ZFP36, ZIC2, ZYX
